Organism: Danio rerio
Source: ZFIN single-gene phenotypes, by affected structure or process
Aspect: biological process

Genes whose perturbation gives this phenotype (7):
- adgrg1 (adhesion G protein-coupled receptor G1): (decreased process quality) adgrg1<stl13/stl13> (AB) ZDB-PUB-150122-4
- hmgcs1 (3-hydroxy-3-methylglutaryl-CoA synthase 1 (soluble)): (process quality) hmgcs1<vu57/vu57>; vu12Tg ZDB-PUB-140513-462; (process quality) hmgcs1<vu57/vu57>; vu16Tg ZDB-PUB-140513-462
- leo1 (LEO1 component of Paf1/RNA polymerase II complex): (disrupted) AB + MO1-leo1 ZDB-PUB-120702-4
- notch3 (notch receptor 3): (arrested) notch3<st51/st51> ZDB-PUB-130708-28
- nrg1 (neuregulin 1): (disrupted) WT + MO1-nrg1 ZDB-PUB-081114-9
- olig2: (disrupted) WT + MO1-olig2 ZDB-PUB-020812-2; (disrupted) WT + MO1-olig2 ZDB-PUB-090309-10
- smo (smoothened, frizzled class receptor): (disrupted) smo<b641/b641> ZDB-PUB-020812-2

Further genes annotated to more specific terms (6):
abhd12, pard3ab, tuba8l3, etfa, vps11, pgap3

Phenotype: oligodendrocyte development
The process aimed at the progression of an oligodendrocyte over time, from initial commitment of the cell to a specific fate, to the fully functional differentiated cell. An oligodendrocyte is a type of glial cell involved in myelinating the axons in the central nervous system.
Identifier: GO:0014003
Synonyms: oligodendrocyte cell development
Parent terms: is a glial cell development; part of oligodendrocyte differentiation
Child terms with annotated genes: central nervous system myelination (8)
